Organism: Mus musculus
Source: miEAA, miRBase Seed family mature

microRNAs (1):
mmu-miR-7062-3p

microRNA set: CUAACUU
